# Gabaculine

Organism: Homo sapiens
Source: Probes & Drugs

Targets (5):
- BLM (BLM RecQ like helicase): biochemical pActivity 4.95
- PMP22 (peripheral myelin protein 22): biochemical pActivity 4.62
- PTPN11 (protein tyrosine phosphatase non-receptor type 11): biochemical pActivity 6.6
- TDP1 (tyrosyl-DNA phosphodiesterase 1): biochemical pActivity 5.4
- THRB (thyroid hormone receptor beta): biochemical pActivity 4.25
